Adrenaline and noradrenaline biosynthesis
Homo sapiens, Harmonizome dataset PANTHER Pathways

Link: http://www.pantherdb.org/pathway/pathDetail.do?clsAccession=P00001
Set type: pathway
Association: protein-pathway associations from curated pathways
Measurement: association by literature curation

Genes (25):
COMT, DBH, DDC, MAOA, MAOB, PNMT, SLC18A1, SLC18A2, SLC6A15, SLC6A16, SLC6A17, SLC6A18, SLC6A19, SLC6A2, SLC6A20, SLC6A3, SNAP23, SNAP25, SNAP29, STX12, STX7, TH, VAMP1, VAMP2, VTI1B
